# late endosomal microautophagy

Organism: Rattus norvegicus
Source: Gene Ontology annotations
Aspect: biological process
Evidence codes: IEA electronic annotation; ISO sequence orthology

The autophagy process by which cytosolic proteins targeted for degradation are tagged with a chaperone and are directly transferred into and degraded in a late endosomal compartment.

Genes annotated directly (4):
- Hspa8 (heat shock protein family A (Hsp70) member 8): involved in, IEA; ISO
- Vps4b (vacuolar protein sorting 4 homolog B): involved in, ISO
- Vps4a (vacuolar protein sorting 4 homolog A): involved in, ISO
- Haus8l2 (HAUS augmin-like complex, subunit 8 like 2): involved in, IEA

Identifier: GO:0061738
Parent terms: is a microautophagy
